Organism: Mus musculus
Source: miEAA, miRTarBase mature

microRNAs (1):
- mmu-miR-301b-3p

microRNA set: Fbxw5
